microRNA set: potassium ion import across plasma membrane
Species: Homo sapiens
Database: miEAA, miRPathDB GO Biological process mature

microRNAs (2):
hsa-miR-133a-3p, hsa-miR-133b
